microRNA set: ADCY6
Species: Homo sapiens
Database: miEAA, NPInter precursor

microRNAs (1):
- hsa-mir-194-2
